Organism: Homo sapiens
Source: miEAA, miRTarBase mature

microRNAs (1):
- hsa-miR-186-5p

microRNA set: ARL14
